# RUNX1 22412390 ChIP-Seq EML Mouse

Organism: Mus musculus
Source: Enrichr library ChEA 2022
Set type: target genes near binding peaks of a transcription factor in ChIP experiments
Resource: https://maayanlab.cloud/chea3/

Genes (1561):
Aadat, Abca2, Abca7, Abcb11, Abcb8, Abcc2, Abcc5, Abcg1, Abhd1, Abhd2, Abhd5, Abt1, Acbd3, Acbd5, Acbd6, Actl6b, Actr10, Actr2, Actr3, Acyp1, Adam17, Adam8, Adck5, Adcy7, Adi1,
Adipoq, Adm2, Adnp, Adnp2, Adora2a, Adora2b, Adra1a, Adra2a, Adra2b, Aebp1, Aebp2, Afg2a, Aftph, Agfg2, Agps, Akna, Alad, Alas2, Aldoa, Alg11, Alkbh7, Alkbh8, Alox5, Aloxe3, Alpk3,
Amigo1, Anapc11, Ang, Ankhd1, Ankrd11, Ankrd37, Ankrd42, Ankrd61, Anks3, Ankzf1, Anxa1, Anxa6, Ap1g2, Ap2a2, Ap2s1, Ap3m2, Ap4e1, Apc2, Hap1, Apoc1, Apoe, Apoo, Aqp9, Arap1, Arap3,
Arf6, Por, Arhgap12, Arhgap27, Arhgap30, Arhgef17, Arhgef18, Arhgef5, Arid1a, Arid4a, Arid5a, Arih1, Arl11, Arl2bp, Arl6ip1, Arl6ip5, Armc3, Armc6, Armc7, Armcx1, Arpc1b, Arrb1, Arsg, Arvcf, As3mt,
Asb1, Asb14, Asb6, Asb7, Asph, Asphd2, Asxl1, Atad1, Atf4, Atf6, Atg2b, Atg9a, Atl1, Atp11b, Atp12a, Atp13a2, Atp2a3, Atp6v0a1, Atp6v0c, Atp6v1e1, Atp6v1f, Aup1, Avil, Azin1, B3galt6,
B3gnt7, B4galnt1, B4galt1, B4galt5, B4galt7, Bard1, Batf3, Baz2a, Bbc3, Bbs9, Bcdin3d, Bcr, Bend6, Bet1l, Bid, Birc2, Bmp2k, Bola1, Brf2, Bri3bp, Brpf1, Bscl2, Bspry, Bst2, Btbd19,
Btbd2, Btbd9, Btg2, C1qtnf3, C2cd2, C5ar1, Cables2, Calm1, Calr, Calu, Camkk1, Capg, Capn7, Capns1, Capzb, Card6, Casp6, Casp9, Cass4, Cbl, Cbll1, Cbx5, Cc2d1b, Ccdc102a, Ccdc112,
Ccdc117, Ccdc126, Ccdc134, Ccdc6, Ccdc80, Ccdc88c, Ccdc9, Ccdc97, Ccl1, Ccnd1, Ccnd2, Ccnd3, Ccnl1, Ccnt1, Ccnt2, Ccr1, Ccr2, Ccr5, Ccrl2, Cd151, Cd164, Cd19, Cd276, Cd300a, Cd300lf,
Cd302, Cd53, Cd63, Cd7, Cd72, Cd74, Cdc14a, Cdc37l1, Cdc42ep3, Cdc45, Cdc6, Cdca4, Cdk10, Cdk12, Cdk17, Cdk19, Cdk4, Cdk9, Cebpd, Cenpn, Cep135, Cep350, Cep55, Cep63, Cep70,
Cercam, Cerk, Cfb, Cfp, Chd2, Chd3, Chrm4, Chrna2, Chrna9, Chst4, Chsy1, Chuk, Cib3, Cimap1c, Cimip2b, Cited4, Ckap4, Cks2, Clasp1, Clcn5, Clcn6, Cldnd1, Clec12a, Clec2l, Clec4d,
Clec4e, Clic4, Clint1, Clip1, Clip2, Clk1, Clns1a, Clptm1, Clptm1l, Clrn3, Cltc, Cmtm6, Cmtm7, Cmya5, Cnnm2, Cnot1, Cnot3, Cnot4, Cnot6l, Cnot7, Cnot8, Cnpy3, Col17a1, Col9a2, Commd6,
Commd7, Comtd1, Copz1, Coq10a, Coq2, Coro6, Cox6b2, Cox6c, Cpa3, Cpne2, Cpne3, Cpsf2, Creb1, Creb3l1, Creld1, Creld2, Crk, Cry1, Cs, Csdc2, Csde1, Csf2ra, Csgalnact2, Csk, Csrnp1,
Cst7, Cstf2, Ctdp1, Ctdsp1, Ctf1, Ctnnbip1, Ctsl, Ctss, Cutc, Cux1, Cxcr3, Cxcr5, Cxxc5, Cyb5r3, Cyfip2, Cyp11a1, Cyth4, Daam1, Dagla, Dalrd3, Dapk3, Dazl, Dbnl, Dcaf15, Dcaf5,
Dck, Dcps, Dcun1d4, Ddah2, Ddx10, Ddx21, Ddx42, Ddx51, Ddx55, Def6, Degs2, Dennd2c, Dennd2d, Derl3, Dgat1, Dgkz, Dhcr24, Cit, Dhrs11, Dhrs3, Dhrs7b, Dhrs9, Hrh2, Dlg4, Dap3,
Dlst, Dmwd, Dnajc10, Dnajc11, Dnajc7, Dnase1l3, Dock2, Dock8, Dohh, Dok2, Dok7, Dpcd, Drc8, Dtymk, Dusp1, Dusp6, Dusp7, Dyrk2, Dyrk3, E2f7, Eaf1, Eapp, Echdc1, Echs1, Ect2,
Edaradd, Edem3, Eea1, Eed, Egln3, Egr1, Egr3, Ehbp1l1, Eif3j1, Eif3l, Eif4a1, Eif4a3, Eif4b, Eif4enif1, Eif5a, Elfn2, Elk4, Ell2, Elmo1, Elovl1, Emd, Emid1, Emp1, Emp3, Enoph1,
Entpd5, Epc1, Epha2, Ercc3, Erich1, Ern1, Erp29, Espn, Etnk1, Exoc2, Exosc4, Eya2, Ezh1, Ezr, F12, F2r, F2rl2, Fabp4, Fads2, Fam107b, Fam110a, Fam120a, Fam169a, Fam180a, Fam193a,
Fam193b, Fam53a, Fam72a, Fam78a, Fancc, Fastkd5, Fblim1, Fbxl19, Fbxl22, Fbxo27, Fbxo30, Fbxo46, Fbxo9, Fbxw10, Fcer1g, Fcgr2b, Fcgrt, Fcho1, Fdxr, Fermt3, Fgd3, Fgf18, Fgfr1op2, Fip1l1, Fkbp2,
Fkbp4, Fkbp5, Fli1, Flna, Flnb, Flot1, Flywch1, Fmc1, Fmnl1, Fndc5, Fnip1, Fnip2, Fos, Fosl2, Foxb2, Foxc1, Foxn2, Foxred2, Foxs1, Frem3, Frg1, Frrs1, Fth1, Fubp1, Furin,
Fxyd4, G6pc3, Gabpb1, Galc, Gale, Galns, Galnt6, Galr3, Gamt, Garnl3, Gas2l1, Gas7, Gata3, Gbp4, Gbx2, Gchfr, Gclm, Gcnt3, Get4, Gfi1, Gfod1, Ggps1, Ggt5, Ghdc, Gimap1,
Gkn2, Gle1, Glg1, Glipr1, Glipr2, Gltp, Glyr1, Gmeb2, Gmfg, Gmip, Gnai2, Gnaq, Gnb2, Gng10, Gng12, Gnpat, Golga1, Golga7, Golm1, Golph3, Golt1b, Gp1bb, Gp9, Gpd1l, Gpn2,
Gpr141, Gpr34, Gpr4, Gps2, Gpsm1, Gpsm2, Grhl3, Grifin, Grip1, Grn, Gsc2, Gse1, Gstt2, Gtf2a1, Gtf2a2, Gtf2b, Gtf2h2, Gtf2i, Gtf2ird2, Gtf3c6, Gtpbp1, Gtpbp3, Gtpbp8, Gxylt1, Hapln2,
Hat1, Havcr2, Hbp1, Hccs, Hcfc1, Hcfc2, Hcst, Hdac10, Heatr3, Hectd1, Hemgn, Herpud1, Hes1, Hes7, Hfe, Hgfac, Hip1, Hmg20b, Hmga1, Hmgb2, Hmgcl, Hnrnpa0, Hnrnpa3, Hnrnpl, Hnrnpu,
Hnrnpul1, Hnrnpul2, Cpd, Homer3, Homez, Hp, Hps5, Hrc, Hrct1, Hsd17b12, Hsd17b13, Hsf2, Hsp90aa1, Hspa12b, Hspa4, Hspa8, Hspbp1, Htr2a, Htr3a, Id2, Ide, Ier2, Iffo1, Ifitm5, Ifne,
Ifngr2, Ifrd2, Ift172, Ift57, Igf2bp3, Igfbp4, Igsf8, Ikzf2, Il12rb1, Il13, Il15, Il17c, Il17d, Il17ra, Il17rb, Il2rg, Il3ra, Ilk, Impa2, Inf2, Ing1, Ing3, Ing5, Ino80, Inpp5d,
Insig2, Ints1, Ip6k2, Iqgap2, Iqgap3, Iqsec2, Irf3, Irf7, Irx5, Isg15, Isg20, Isy1, Itga2b, Itgax, Itgb2, Itgb3, Itgb7, Itk, Itm2c, Itpk1, Itpkc, Itpr1, Josd1, Junb, Jund,
Jup, Kazald1, Kcna3, Kcnip3, Kcnj1, Kcnk12, Kcnn1, Kctd1, Kctd12, Kctd21, Kctd7, Rbp2, Kdm5b, Kdm6b, Kif13a, Kif17, Kif18b, Kif2c, Kif3a, Kif5b, Kirrel2, Kiss1, Kit, Klf1, Klf10,
Klf13, Klf2, Klf3, Klf6, Klhdc2, Klhl12, Klhl15, Kpna1, Kpnb1, Krabd3, Kri1, Krt4, Krtap5-2, Lactb2, Lama3, Lap3, Lasp1, Lat, Lbx1, Lcn10, Lcp2, Lct, Ldhd, Ldlrad1, Lef1,
Lgals1, Lgals3, Lgals7, Lgals9, Lgr5, Limd2, Lime1, Limk1, Lims1, Lin28a, Lin54, Lipt2, Lmtk2, Lnpep, Lonrf1, Loxhd1, Lpar5, Lpcat1, Lpcat2, Lrch4, Lrp10, Lrp8, Lrrc2, Lrrc46, Lrrc66,
Lrrfip1, Lsm5, Lst1, Lta4h, Ltbp3, Ltc4s, Luc7l2, Luzp1, Ly6e, Ly6g6d, Ly9, Lyl1, Lypd4, Lypd5, Lztr1, M6pr, Mad2l1bp, Madd, Maea, Maf1, Maff, Mafk, Mak16, Mamdc2, Maml1,
Man2b1, Manbal, Map2k2, Map2k3, Map3k13, Map3k2, Map3k6, Map3k8, Gck, Mapk12, Mapk14, Mapkbp1, Mapre2, Mark2, Matk, Matr3, Maz, Mdp1, Me2, Mecp2, Med16, Med4, Med7, Mef2d, Mefv,
Meis3, Metap1, Metap2, Metrnl, Mettl9, Mex3b, Mfap3l, Mfng, Mfsd2b, Mical1, Micall1, Micall2, Mid1ip1, Mkln1, Mlec, Mllt10, Mllt6, Mlxip, Mmaa, Mmp14, Mmp27, Mns1, Mnt, Mobp, Mphosph10,
Mphosph8, Mpp4, Mppe1, Mprip, Mpst, Mrpl33, Mrps16, Mrps31, Mrps28, Ms4a10, Msh6, Msl1, Msl2, Msmp, Msn, Msrb3, Mst1, Mtg1, Mthfd2, Mtmr12, Mtmr4, Mtpn, Mtx2, Muc1, Muc20,
Muc5b, Mustn1, Myadm, Mybpc2, Mycbp2, Myh14, Myl6b, Mylk2, Myo1a, Myo1c, N4bp1, Naa15, Naa25, Naa35, Nagk, Naglu, Nat8l, Nbeal1, Nbn, Ncan, Ncapd2, Nceh1, Ncf2, Nckap1, Ncoa4,
Ndst2, Ndufs7, Necab3, Nedd4, Nedd9, Nek1, Nek8, Nf1, Nf2, Nfatc4, Nfe2, Nfkb2, Nfkbiz, Nfxl1, Ngdn, Ninj1, Nisch, Nkg7, Nktr, Nlk, Nmur1, Noc4l, Nol12, Myc, Nol3, Nop2,
Notum, Npm3, Nprl3, Nptn, Nr1d1, Tec, Nrgn, Nsmaf, Nsun2, Nt5dc3, Ntn5, Ntng2, Nub1, Nudcd3, Nudt19, Nudt3, Nudt9, Nup107, Nup160, Nup50, Nup54, Nupr1, Nutf2, Nvl, Oaf,
Oas3, Odf2l, Omg, Oprd1, Optn, Id3, Osbpl3, Osbpl8, Otop1, Otud4, Ovol2, Oxt, P2rx1, P2rx3, P2rx4, P2rx7, P4hb, Pa2g4, Pacs1, Pacsin2, Padi2, Pan3, Paqr7, Parl, Parn,
Parp16, Patz1, Pax6, Pcmtd1, Pcyt1a, Pdcd4, Pdcd6ip, Pde4a, Pde6d, Pdgfrb, Pds5b, Pdxdc1, Pebp1, Pef1, Per1, Pf4, Pfdn2, Pfn3, Pgam5, Pgls, Pgp, Pgrmc1, Pgs1, Phf12, Phgdh,
Phlda1, Phldb1, Pigt, Pigv, Pigw, Pik3ip1, Pik3r6, Pikfyve, Pkd1l2, Pkig, Pkn3, Pknox1, Pknox2, Pla2g12a, Plcg1, Plcl2, Plek, Plekhg5, Plekhh3, Plekhj1, Plekhm1, Plekho1, Plin3, Plp2, Plrg1,
Plscr2, Plxdc2, Plxnb3, Plxnc1, Plxnd1, Pmf1, Pml, Pnma1, Pnpla6, Pnpla7, Pnpla8, Pnrc2, Podnl1, Pold2, Pold3, Polg, Poli, Polm, Poln, Polr2g, Polr3k, Pop4, Pou2f3, Pou5f1, Pou6f1,
Ppa2, Ppargc1b, Ppat, Ppcdc, Ppif, Ppm1a, Ppp1r12a, Ppp1r12c, Ppp1r14a, Ppp1r15b, Ppp1r2, Ppp2ca, Ppp2r1b, Ppp3ca, Ppp4r1, Pramel12, Prdx1, Preb, Prelp, Prickle2, Prkaa1, Prkag1, Prkar1a, Prkca, Prkcd,
Prkch, Prkd2, Prlh, Prmt5, Prodh, Prpf4, Prr13, Prr15l, Prr3, Prr5, Prrc1, Prrg4, Prrt1, Prss21, Cap1, Prtg, Prtn3, Psd4, Psen1, Psmb2, Psmc2, Psme4, Psmg1, Pstpip2, Ptbp2,
Ptch1, Pten, Ptgds, Ptges3, Ptma, Ptms, Ptp4a1, Ptp4a2, Ptpn12, Ptpn22, Pts, Pttg1ip, Pum1, Qpctl, Qrich1, Qrich2, Qsox1, R3hdm2, Rab19, Rab22a, Rab27b, Rab33b, Rab35, Rab42, Rab4a,
Rab8a, Rab8b, Rabepk, Rabggtb, Rabif, Raf1, Ralgapa2, Ran, Ranbp17, Ranbp2, Rap2b, Rapgef1, Rapgef6, Raph1, Rarg, Rasa2, Rasa3, Rasip1, Rassf7, Rbbp5, Rbbp6, Rbl1, Rbm33, Rbm34, Rbm38,
Rbm39, Rbpms2, Rcc2, Rcor1, Rcor2, Rcvrn, Rdm1, Reep1, Reep3, Rev1, Rexo2, Rfc2, Rffl, Rfx5, Rgs13, Rgs14, Rgs18, Rgs2, Rhoa, Rhob, Rhoc, Rhof, Rhog, Rhoq, Rilpl1,
Rilpl2, Rimbp3, Rin3, Rmnd5b, Rnf103, Rnf121, Rnf166, Rnf170, Rnf182, Rnf19b, Rnf24, Rnf39, Rnf44, Rnf6, Rock1, Rogdi, Ropn1l, Rorc, Rpgr, Rpl13a, Rpl14, Rpl22, Rpp38, Rprd2, Rps15a,
Rps27, Rps6ka1, Rras2, Rsbn1, Rsbn1l, Rsph1, Rtn4, Rufy1, Runx1, Runx3, Rusc1, Ryr1, S100a4, S100a6, S1pr3, Saa1, Samd1, Samhd1, Sap30, Sap30bp, Sart1, Sash3, Scarf1, Scgb1c1, Scly,
Scn11a, Scrib, Scrn2, Sdc4, Sdccag8, Sdf2, Sdhaf1, Sdr42e1, Sec11c, Sec14l2, Sec22c, Sec24b, Sema3g, Serf2, Serpine1, Sertad2, Setd2, Setdb1, Setx, Sez6, Sf3b1, Sft2d2, Sfxn5, Sgpp1, Sgsh,
Sgsm1, Sgsm2, Sh2b2, Sh3bgr, Sh3bgrl3, Sh3bp1, Sh3kbp1, Shkbp1, Shroom3, SIGLEC5, Siral2, Sirt3, Sirt4, Sirt7, Sit1, Siva1, Ski, Slc11a1, Slc11a2, Slc16a10, Slc16a13, Slc17a4, Slc22a2, Slc22a23, Slc22a8,
Slc25a19, Slc25a23, Slc25a29, Slc25a33, Slc25a35, Slc25a39, Slc25a5, Slc26a6, Slc27a1, Slc27a2, Slc2a1, Slc2a5, Slc2a6, Slc30a9, Slc34a1, Slc34a3, Slc35a1, Slc35e1, Slc35e3, Slc35e4, Slc35h1, Slc36a3, Slc38a1, Slc39a10, Slc39a6,
Slc44a4, Slc47a1, Slc4a1, Slc4a11, Slc6a4, Slc6a6, Slc6a7, Slc7a1, Lat2, Slc7a8, Slk, Smad2, Smad7, Smap1, Smarca5, Smc1a, Smg7, Smpd4, Smu1, Snai3, Snd1, Snrnp200, Snrnp70, Snx10, Snx21, Snx30,
Snx6, Soat1, Soat2, Socs1, Sod1, Xdh, Sos1, Spaca3, Spen, Spg7, Sphk1, Sphk2, Spop, Sqstm1, Sra1, Srbd1, Add1, Srebf2, Srgap2, Srgap3, Srm, Srp68, Ssbp3, Ssbp4, Ssh2,
St3gal1, St3gal3, St3gal5, St6galnac5, St6galnac6, St7, St8sia2, Stam2, Stard3, Stat1, Stat3, Stat5a, Stat5b, Stim1, Stk11, Stk16, Stk25, Stk40, Stoml1, Stub1, Sucnr1, Sumo2, Sun2, Sun3, Supt5,
Susd3, Syde2, Syf2, Synj1, Synj2bp, Synpo2, Syt12, Sytl1, Tac4, Tacc3, Taf10, Taf13, Taf8, Tagap, Tal1, Taldo1, Taok3, Tarm1, Tas1r1, Tas1r2, Tatdn2, Tax1bp1, Tbc1d10b, Tbc1d9b, Tbcel,
Tbl1x, Tbl1xr1, Tbp, Tcf4, Tcirg1, Tcp11l2, Tdrd3, Tecpr1, Tecr, Tesk2, Tfip11, Tgfa, Tgfb1, Tgif1, Tgm3, Tgm5, Thap1, Thrsp, Tia1, Timcc, Tjp1, Tjp3, Tkt, Tle6, Tln1,
Tm2d3, Tm9sf1, Tm9sf4, Tmc6, Tmed10, Tmem107, Tmem11, Tmem119, Tmem121, Tmem123, Tmem151b, Tmem158, Tmem161b, Tmem171, Tmem177, Tmem184b, Tmem185b, Tmem229b, Tmem278, Tmem50a, Tmem50b, Tmem60, Tmem62, Tmem63a, Tmem65,
Tmem86b, Tmod3, Tmsb10, Tmsb4x, Tnfaip8l2, Tnfrsf12a, Tnfrsf1a, Tnfrsf8, Tnfsf13b, Tnfsf9, Tnfsfm13, Tnik, Tnk2, Tnrc18, Tns3, Tollip, Tomm20l, Tomm7, Topbp1, Tox2, Lcp1, Tpd52l2, Tpm4, Tpp2, Tppp3,
Tpst2, Traf1, Traf4, Trap1, Trappc3, Trem1, Trib1, Trim17, Trim27, Trim39, Trim40, Trim7, Trim8, Trnp1, Troap, Trpv2, Tsc22d2, Tsc22d3, Tsen2, Tsg101, Tspan1, Tspan2, Tspan32, Tspan4, Tspo,
Tssk6, Ttbk1, Ttbk2, Ttc14, Ttc21a, Ttc32, Ttc5, Ttpal, Ttyh2, Tuba1c, Tuba8, Tubb2a, Tubb3, Tubb6, Tug1, Txnrd1, Tyrobp, Tyw1, U2af1, U2af2, Uba7, Ubb, Ubc, Ube2d3, Ube2e3,
Ube2f, Ube2j2, Ube2m, Ube2o, Ube2q1, Ube4b, Ublcp1, Ubxn11, Uchl5, Uck2, Uhmk1, Ulk2, Unc119, Ung, Unk, Use1, Usf1, Usf2, Usp10, Usp11, Usp22, Usp28, Usp3, Usp53, Uvrag,
Vamp8, Vasn, Vasp, Vegfa, Vgll4, Vill, Vopp1, Vps16, Vps26b, Vps37b, Vps45, Vwa1, Wars2, Wdfy2, Wdr13, Wdr5, Wdsub1, Wnt11, Wnt3a, Wnt5b, Wsb2, Wtap, Xpo1, Xpo7, Xrcc6,
Xrra1, Yes1, Yipf2, Ypel1, Ypel3, Ywhab, Ywhag, Ywhah, Ywhaq, Ywhaz, Zbed4, Zbtb10, Zbtb12, Zbtb17, Zbtb24, Zbtb3, Zbtb39, Zbtb5, Zbtb7b, Zbtb8a, Zbtb9, Zc3h3, Zc3h4, Zc3h7a, Zcchc14,
Zfand2a, Zfand6, Zfp1, Zfp91, Zfpm1, Zfpm2, Zhx2, Znhit3, Sp2

Study: PMID:22412390
